# Lung_Semba06_22genes

Organism: Homo sapiens
Source: GeneSigDB
Tissue: Lung
Study organism: Human
Platform: affy_U133Plus2
Source paper: PMID 16407838, Table11

Table 1. Genes differentially expressed in H1299 cells infected with Ad-FHIT-wt compared with Ad-FHIT-Y114F: SAM paired data comparison

Genes (22):
FRS2, ATXN1, ECT2, JMY, IFI44L, PLK4, SPHK1, CLN6, LY96, DTYMK, BIRC5, CENPF, ZNF252P, WDR20, COL1A1, COL27A1, MNS1, OAS1, SPAG5, HSPD1, ULBP2, ASPM
